Organism: Homo sapiens
Source: Harmonizome dataset GeneRIF Biological Term Annotations
Set type: biological term
Association: gene-biological term associations from literature-supported statements describing functions of genes
Measurement: association by literature curation

Genes (8):
- CDKN1A (cyclin dependent kinase inhibitor 1A)
- XRCC4 (X-ray repair cross complementing 4)
- LIG4 (DNA ligase 4)
- APC (APC regulator of Wnt signaling pathway)
- APOA1 (apolipoprotein A1)
- ERBB2 (erb-b2 receptor tyrosine kinase 2)
- SPINK5 (serine peptidase inhibitor Kazal type 5)
- TP53 (tumor protein p53)

Gene list: p0011
